GO term: generation of catalytic spliceosome for second transesterification step
Species: Drosophila melanogaster
Database: Gene Ontology annotations
Description: Conformational rearrangement of the spliceosomal complex containing the RNA products from the 1st step of splicing to form the catalytic site for the second step of splicing.
Identifier: GO:0000350
Synonyms: formation of catalytic spliceosome for second transesterification step
Parent terms: is a protein-RNA complex assembly; part of spliceosomal conformational changes to generate catalytic conformation
Aspect: biological process
Evidence codes: IBA biological aspect of ancestor; IEA electronic annotation

Genes annotated directly (2):
- CG9667 (uncharacterized protein): involved in, IEA; IBA
- Prp18 (Prp18): involved in, IBA
